# Evasion of Oxidative Stress Induced Senescence Due to Defective p16INK4A binding to CDK4 and CDK6

Organism: Homo sapiens
Source: miEAA, miRPathDB Reactome mature

microRNAs (18):
hsa-miR-34b-3p, hsa-miR-506-3p, hsa-miR-216b-5p, hsa-miR-15b-5p, hsa-miR-1-5p, hsa-miR-29a-3p, hsa-miR-34c-5p, hsa-miR-5197-5p, hsa-miR-145-5p, hsa-miR-124-3p, hsa-miR-6790-3p, hsa-miR-449a, hsa-miR-497-5p, hsa-miR-195-5p, hsa-miR-193b-3p, hsa-miR-615-3p, hsa-miR-34a-5p, hsa-miR-34b-5p
